# 16938647-Table2b

Organism: Homo sapiens
Source: Harmonizome dataset GeneSigDB Published Gene Signatures
Set type: PubMedID
Association: gene-PubMedID associations by PubMedID of publication reporting gene signature
Measurement: association by data aggregation

Genes (18):
AMPD3, BRCC3, CD8A, CEACAM1, CXCL9, ENPP2, FYB1, IFI44L, IL2RG, IRF9, PTGS1, RAC2, SNRPN, TNFSF10, TRA2A, UBD, WNK1, ZFHX3

Study: PMID:16938647
Link: http://genesigdb.org/genesigdb/signaturedetail.jsp?signatureId=16938647-Table2b
